ZNF662 (zinc finger protein 662)
Homo sapiens, ChEA3 tissue library, prostate

Content: genes co-expressed with the factor in samples of this tissue

Co-expressed genes (300):
PLA2R1, SORBS2, INO80D, CFLAR, ARID1B, THADA, CD302, CARINH, MBD5, RBM5, CFAP44, NSUN7, CEP68, CC2D2A, ANKAR, LRP2BP, NPHP3, PXYLP1, BAZ2B, NKTR, AKAP19, LRCH3, SATB1, ABI2, WDR27,
ZBTB20, GTF2IRD2, ZNF333, TSHZ2, LRRTM2, AHSA2P, MDM4, ALPK1, ENOSF1, TTLL3, PARP8, FAM47E, TIAM2, ZNF875, RUFY3, TRIM38, HOOK3, ICA1L, GK5, RGPD5, GSTM2, ZNF814, ANKRD44, MEIS1, ATXN1,
CSPG4P12, POU5F2, ZNF292, FARP1, TET2, DDX17, RBM47, ECHDC2, RIC3, PARD3B, RGPD6, ADAM28, SECISBP2, COL4A3, ITGA1, ZNF655, N4BP2L2, NHSL2, NPIPB4, TBCK, RORA, PPP1R12B, REV3L, LPP, SHPRH,
MAGI2, ZNF532, ZNF660, KANSL1L, ZNF493, ABCA5, GPRASP1, SPDYE16, CLHC1, KIAA0825, ZEB2, PHYKPL, STON1, CARD8, PNISR, PAPPA, SMG1, PSMG4, PBX1, FRMD4A, TRAPPC12, CCDC125, SPDYA, NFIB, ANKRD36,
RP11-9J18.1, MTMR10, ATXN7, REV1, ZNF224, ARMCX4, SYNPO2, ZNF587B, ZNF233, COL4A4, CCDC66, APOL4, REL, ZNF506, AHI1, LRRN3, MACF1, RP11-226E21.4, ZNF334, RNF180, ZMAT1, GOLGA2P5, SYNE1, ITK, ABCA6,
SCUBE3, NOTCH2NLA, SYTL4, PLGLB1, AFF1, GCC2, RASGEF1B, ERVW-1, CATSPER2, SLC25A27, ZNF562, TVP23C, ZFP14, SNED1, SPATA31G1, ZNF483, CRACR2A, GSAP, TCF7, PLEKHA5, AC009060.1, WTIP, SMAD2, ZNF514, RPL32P3,
ACOT11, KLF8, FBXL20, HELB, MED28, ATXN3, ARL17B, POLR2J3, OGG1, RABL2A, TRANK1, HDAC4, FAM221A, PIEZO2, AOPEP, AMN1, DMD, PHC3, KLHL6, MPDZ, UNC5C, SMG1P1, HLA-DQA1, TYW5, ZNF445,
CBLB, ADCY2, AGO3, KANSL3, CA5B, DPY19L3, CECR7, SLC22A5, MAPK10, CLEC2D, ZNF587, CCDC149, ANKLE1, RBMS3, ZNF841, RP11-646I6.3, PLAGL1, ZNF589, ELMOD3, PDE6A, MAML2, FGF13, CYBRD1, GTF2IRD2B, MYO9A,
AC008810.1, AL135745.1, TARBP1, INTS6, B4GALNT2, MLYCD, RP11-188C12.2, ADH4, TNS1, WIPF1, ABCA9, RP11-124L9.2, ZNF767P, PTCHD1, RP11-455G16.1, LARGE1, RP11-274B21.1, SOS1, ADGRE2, EFHC1, HACD4, C3orf70, ANKMY1, HEMK1, SLC4A5,
PRDM5, PREX2, LHFPL5, SLC8A1, CXCR6, CENPC, AC024560.3, PDE5A, RHOQ, HAAO, ELK4, AMT, ABCA8, MACROD2, SPATA6L, ZNF667, AC073333.1, ELF2, ASPA, ARL17A, RABGAP1L, BLTP1, TCAF2, IL1R1, CARF,
LRRC4, RBM6, KATNAL2, RP11-568K15.1, FOXP1, TCF4, AKR1B15, TAB3, CCSER1, PDZRN3, PRRX1, CREBRF, ANKRD36B, TVP23A, POGZ, DRC8, GALR1, PCSK7, TIGD1, HTR2B, ZNF26, CPN2, FAM120B, ETF1P2, CDKL5,
SP100, UTRN, DMTF1, AL136097.1, SANBR, CLK4, HSPD1P11, VMP1, LTO1, ATAD2B, DIP2C-AS1, DAB2, TRIM56, TNRC6B, UBN2, UNC80, GLB1L3, RP11-33B1.1, ESRRG, ZNF621, SLFN12L, CTD-2554C21.2, ZFP36, APOL6, KALRN
